Fluorouracil
Homo sapiens, Harmonizome dataset CTD Gene-Chemical Interactions

Link: http://ctdbase.org/detail.go?type=chem&acc=D005472
Set type: chemical
Association: gene-chemical associations by manual literature curation
Measurement: association by literature curation

Genes (658):
MYB, STK38, TAGLN, TNFSF10, MT1M, TAT, LGALS3BP, CDC40, TPMT, STK4, SLC3A2, BEAN1, ANG, TNFRSF10C, RAF1, CLEC11A, FOXN3, PRIM1, TBCE, MLH1, LARP4B, CCNB1, FOXD3, M6PR, UXT,
S100P, RGS4, ERCC1, SAT1, EPO, MDM2, PTGS2, SEC23A, GAMT, GLA, ABCC6, MAPK13, ACOT7, TUBD1, CDX2, CUTC, CSTF3, GDF15, UPRT, COL3A1, RGS13, TP53, IL12B, ANGPT1, PDF,
CHEK2, KEAP1, SLC2A3, COL6A3, PLA2G4A, PPM1D, AHNAK, ADGRL2, NOS2, RBM5, FYN, FGG, ACADL, DCC, YIF1A, TFCP2L1, STBD1, TPT1, TNFRSF1B, FANCI, SEC31A, NEUROD1, BDNF, GJA1, ARL6IP5,
KLHL7, APEX1, CHEK1, PLIN2, SEPHS2, HES1, CALB2, MYL9, NCOR1, FUT1, PPIE, SLC35F5, MVP, BAK1, CCND1, CXCR1, GSTT1, MAPK3, LEFTY2, PLIN3, IGFBP6, LEFTY1, CDH1, SMOX, MARCKS,
NUCKS1, CDKN1A, GPR35, FN1, MYF5, ENAH, PMAIP1, ITGAV, MAP1LC3B, CASP7, IGFBP2, RELA, LY6G6D, CASP9, EGFR, SPANXC, IL1B, S100A2, SNX6, MCCC2, ERBB2, RPRD1B, CASP4, CTSB, YES1,
NR6A1, LXN, CCNB2, CDH5, NDUFA10, DST, OPTN, ATP9A, DBNDD2, RPS27L, PIR, MLLT11, EPOR, PPP1R15A, ENOSF1, CD8B, CRK, ELOVL5, TOP1, RHOA, LPXN, CKB, NODAL, STAT3, NRP1,
APOBEC3C, KIT, MNX1, CASP1, XIAP, UMPS, RAB20, CRABP1, MAGEA4, AKR1C1, SYCP3, NTS, S100A3, MCM2, RRAS, IFNB1, BID, VEGFA, PROC, CUL4B, EDN1, SLC22A8, TRIOBP, AKR1C2, BCAR3,
BLVRB, FKBP11, CABYR, PFN2, BBC3, RRM2, CSRP1, MBP, COL2A1, ALDH1A1, HDAC2, ABCG2, EBP, PARD3, FGFR2, ACOT13, PNP, RRM1, H2BC12, GFAP, LGALS7, CDC25C, MGAT2, PLK1, PPP1R17,
IAPP, PAX6, GINS1, PCNA, TNFRSF10B, CASP6, SESN1, POU5F1, TNNI3, RPL3, FNDC3B, CCND2, EPHX1, DES, LY6G6C, GCLM, EDNRA, RRBP1, MT1E, MAPK1, SOD2, TCF19, TMEM184B, TPI1, BHLHE41,
NT5C1A, SLC29A1, SNRPA1, SCD, SNHG15, HK2, PLCG1, CCNA2, PNMA2, RTL8C, HSPA4, FDXR, TP73, MSH2, REST, BIRC5, XRCC1, MALAT1, SPARC, ABCC2, PDAP1, ERP29, NFKBIA, SLC15A1, MYOF,
WT1, ERBB3, AMT, IL18, IDI1, BIRC6, CCND3, HSPA8, NPPA, KCNA5, SOAT1, ISL1, SRI, MYO6, KMT2E, PROM1, TANK, AKT1, ESPL1, IFI6, TYMP, NME1, KRT5, TCF7L2, LASP1,
LGALS3, KRAS, APBB2, STRA13, COL1A1, SCG2, RNF34, NTSR1, CTSH, COCH, CDK2, UNG, TUBB4B, EXOSC10, EFNB2, IFITM1, NRG1, PODXL, COL5A2, GALNT3, PLP2, ITSN1, DNMT3B, HMCES, ANGPTL4,
TK1, ALB, TPM1, KANSL1, CIDEB, GDF3, HBE1, DDX4, CASP8, RAMP1, POLE2, NES, CCNE1, LAMA1, CPD, FGF7, CD274, RNASE4, NR5A2, HTATIP2, SLC2A2, DDB2, EIF4H, EIF2B2, OLIG2,
SPATA25, GADD45A, PTCH1, CDKN1B, HSPB1, MAGEA12, BUB3, ACTB, GSTP1, SLC2A14, H1-3, XIST, SNAP29, ERCC2, G0S2, POLA2, PTGR1, MAGEA6, CDKN2AIP, CD9, EHD2, SCNN1A, CTTN, GATA4, SGCE,
PECAM1, MAP2K1, ABCC5, MPRIP, CYP2A6, OLFM1, CYP51A1P2, S100A4, CAV1, CLIC1, CDC34, NEDD4, F12, ELMO2, ZKSCAN3, MBD4, SOX17, CBX1, CAP2, ALDH1A3, KIF2C, ABCC1, CRABP2, ALCAM, PPP1CA,
TNNT1, EOMES, MPC2, BBX, HINT1, BCAS4, FOXA2, ARF1, KRT1, SYP, ZFP42, ZBTB7A, FZD2, PLOD2, CPE, DIABLO, MAGEA2, SERPINB5, NETO2, PDLIM5, HOXC11, TOPBP1, KLK6, TP53I3, KRT18,
TMSB4XP6, SERPINB4, RB1, HIF1A, L1CAM, XAGE1B, MDFI, PISD, ASAH1, MAFF, HTRA1, SP1, TIAL1, PPARG, TNS3, GAST, PTK2, PRNP, LAMB1, PEG10, RIT1, HSPA1B, BAG3, C11orf24, MKI67,
UGT1A1, RHBDL2, ALDH3A2, HACD1, ZNF532, ID2B, MYO1E, DLG1, IFITM2, CRIM1, PCDHA5, HDAC1, DUT, ANXA1, DPY19L1, CYLD, MAGEB2, HBZ, LIG1, LDHB, DDAH2, RPL24, ZNF473, GABRB3, PTPRK,
GATA6, XAF1, ARFGAP1, TERT, SRSF11, USP14, TPP2, TIMELESS, TGFB2, CTBP2, FLT1, VCL, FPGS, FGF4, PRODH2, RFC3, UCK2, REPS1, MICA, SPANXA1, SNAPC1, CCN1, YBX1, ACTC1, HNRNPC,
MGMT, ECHDC3, ERAS, MAP2K2, CDC42EP1, BARX2, PHYH, MYOD1, TNF, LAMC1, SEC14L1, MELK, UGDH, AKT2, APBA2, CSF1, TRIM2, XRCC3, NME4, CPT1A, OGFRL1, KHK, FGD6, IL27RA, BIRC7,
APOC1, PLSCR1, AFP, FILIP1L, GAL, CRIPTO, POSTN, TERF2, FAS, CDKN2A, TSHB, TNFRSF10D, GADD45B, CENPU, SLC22A7, NFKB1, CCNG1, DPAGT1, OXCT1, ID2, GNE, COL4A2, ATF3, ADGRG1, TFPI,
BDH1, MAGED1, TXNIP, CUL4A, FNBP1, NOG, CITED2, TST, GSTA4, MCL1, EFHD1, MTHFR, SMARCA1, PBX3, CHST7, THBS1, NANOG, IGF1R, BAX, NTRK2, DPYD, IFNAR1, UCHL1, FTLP3, HSPA2,
MSX2, GAPDH, FAM171A1, ENTREP3, IL1RN, ADD3, EIF3H, ABCC11, FGF5, SEPHS1, CD34, ADSS2, GRB7, SFN, IFNAR2, CASP3, SOX2, PLK3, CLCN3, CYFIP2, IFNG, CST7, FANCG, DKK1, REG4,
ARID5B, BCL2, TBXT, TGFBI, CIAO1, MYBL2, MPIG6B, MXI1, IFNA1, SLC2A1, EEF1A1, CENPQ, SLC47A1, FADS1, CYP1A1, DCX, PPP3CA, FKBP1B, LSS, ADGRG6, PARP1, EDIL3, HIC2, RSRC2, MAD2L2,
GLI1, TOP2A, MYC, TPST2, FHL2, XRCC6, CLDN4, ANGPT2, BCL2L1, SOX18, PCOLCE2, RFC2, HSPB2, PLEKHO1, RTKN, ZSCAN18, EGR1, LIMK2, TH, USP9X, POLG, NFE2L2, MCM7, MICB, TYMS,
UPP1, SRC, SLC16A6, ETFB, AKR1C3, SDHA, TGFB1, PTTG1, CFLAR, PPP1R1B, AQP9, SST, SLC5A1, LIFR, TAOK3, LMNA, GTPBP4, RBP1, KRT86, ADM, MAGED4B, CYP51A1, RRM2B, TNFRSF10A, UROD,
ARF3, AIFM1, KLHL9, CLTC, FLRT2, RPL6, CYTH3, ABCB1
